# IRS4

Organism: Homo sapiens
Source: miEAA, NPInter precursor

microRNAs (2):
hsa-mir-191 hsa-mir-222
